# L-fucose catabolic process

Organism: Mus musculus
Source: Gene Ontology annotations
Aspect: biological process
Evidence codes: IEA electronic annotation; ISO sequence orthology; ISS sequence or structural similarity

The chemical reactions and pathways resulting in the breakdown of L-fucose (6-deoxy-Lgalactose).

Genes annotated directly (1):
- Hsd17b14 (hydroxysteroid (17-beta) dehydrogenase 14): involved in, ISS; IEA; ISO

Identifier: GO:0042355
Synonyms: L-fucose breakdown; L-fucose catabolism; L-fucose degradation
Parent terms: is a hexose catabolic process; is a L-fucose metabolic process
